# RAX2 (retina and anterior neural fold homeobox 2)

Organism: Homo sapiens
Source: ChEA3 tissue library, innate immunity
Content: genes co-expressed with the factor in samples of this tissue

Co-expressed genes (300):
MTRNR2L2 RGR TM4SF20 SPPL2B ART3 CEP164P1 XX-CR54.1 RP11-64D22.1 FAM90A24 PSMD10P2 GDPD4 IARS2P1 UGT8 PRORSD1P ARHGAP42P4 LGSN EIF3EP2 CPN2 SLC52A3 DDX50P1 DNAH6 BSND FAM74A4 ZNF594 HTR1D
RP11-564A8.4 RP3-340H11.2 ZNF134 ZNF460 ZNF286B NPAP1P2 RP11-347J14.4 RP11-624J6.2 BCL2L15 TTC16 PATE2 EPS15P1 WASHC2EP RP11-236P24.1 RPL36AP13 OR11H12 RP11-142L1.3 TPRXL HMGB1P7 RP11-1060J15.3 OR2AO1P FAM90A18 FAM90A19 CCDC187 FAM90A16
FAM90A9 EEF1DP6 CTD-2643K12.1 PCGF7P RPS6P7 SRMP2 CH17-60O17.7 HMGB1P16 SHLD2P2 RP5-961K14.2 MROH2B RP11-1084A12.1 DAO RPS3AP41 SLC28A2 PCDH9 CFAP65 NMD3P1 RP11-151H2.3 RP11-677M14.6 RP11-834C11.7 RPL32P26 RP11-480N24.4 NFX1 XBP1P1
OR11H13P XRCC6P2 TCP11L2 PYHIN1 RP11-694O4.1 TEX12 MBD3L3 RP11-383F6.1 ZNF578 RP11-432M8.18 IGKV1-9 UGT2A1 ANKFN1 TPTE2P2 AC008686.1 RP11-73E6.2 OTP RNF43 FTLP15 DBIL5P2 RPS6P16 CYP17A1 NME9 A1CF DND1P1
UCP3 CLEC3A PRR23C AC003006.7 OBSCN-AS1 GREB1 RP11-50E11.2 HSD17B7P2 RPL17P33 SMIM31 RP11-95J11.1 RP11-242D8.2 RP11-766H1.1 RPS26P56 ADIPOQ RP11-253E3.1 BTN3A1 TTC6 RPS11P6 RP4-800G7.2 MRLN BANK1 AC093162.5 MATN1 DPPA3
OR2A7 RP11-308D16.2 RP11-175P19.2 CKLF-CMTM1 ZSCAN21 KCNJ14 RP13-585F24.1 MTND5P5 LYG2 OR51E2 TRAV29DV5 AL354828.1 MAGIX DDX19B TULP1 GDF5 RP11-472B18.1 GGT6 CCS LDHAL6CP SNTN UNC13C DRC3 TECRL PPP1R14D
RP11-209M4.1 RP5-1009N12.1 ST13P5 GRK7 AGAP10P KCNJ12 ACADL SLC23A3 MAGEB10 DEDD ESAM PON3 HERPUD2 POU6F2 ST8SIA5 GFRAL ZRSR2P1 RP3-499B10.3 ANKRD45 ZNF630 CLK4 DR1 PIGFP2 ZNF500 ANKRD7
ZNF221 UNC45B CTC-559E9.6 RP11-767N6.2 RPUSD2 RP11-1016B18.1 CTD-2206N4.4 PRND FFAR1 CTD-2542C24.2 FRG1EP RP11-526D8.7 C6orf141 SSX3 MYO18B RASSF6 EPPK1 RP11-111H13.1 CNBD2 C20orf144 NXNL2 BFSP2 DPH7 RP11-1109M24.13 OR11A1
FAM50B SOSTDC1 GPR83 RPSAP18 SYCE2 FOXL2NB SBSPON SYPL2 SLC36A2 ZNF345 BTN3A2 CATSPER2P1 AP000281.1 RP11-586D19.1 OR7D2 IGHD ZNF559 TREML2 PTPRQ FUT1 WFDC11 SPTB WFDC3 TSACC TAS2R30
IQANK1 ASB11 EHMT1 ANAPC4 CTRL RP11-17M15.2 FAM238B IL20RB KRT19P2 IGSF1 NANOGP1 PANO1 RP1-261D10.1 CDH7 PABPC1P11 IL33R C1orf141 NEIL1 SLC19A4P PKIG H3C6 SYCP3 ACSF3 AP000687.1 PARP15
RPS3AP34 RP11-464D20.2 USP29 AC008072.1 GOLGA6L7 RP11-697E2.7 CALML4 DSG4 PTGES3L NOXO1 TPTE RPL13AP6 COX6B2 MYO3B LECT2 PCDHA9 AARD GNGT1 OR7E111P CYP4F3 KIAA2012 SPATA31D4 DPRX RP11-440D17.6 RP11-216M21.4
RP11-536C10.20 LDHAL6EP ISCA1P2 NOS2P3 SLC9B1P4 DEFB122 TMPRSS11GP RP1-34L19.1 AC016561.1 DDHD1 RP11-1079K10.1 KRTAP9-1 AC006366.3 CTD-2026G22.1 GRXCR1 OR2K2 RBMY2AP RBMY2CP RBMY2DP MAS1LP1 THAP12P9 SPATA31D1 ELOBP4 RBMY2BP SAR1AP3
